microRNA set: GO0005089 rho guanyl nucleotide exchange factor activity
Species: Homo sapiens
Database: miEAA, miRWalk GO mature

microRNAs (63):
- hsa-let-7a-5p
- hsa-let-7b-5p
- hsa-miR-1-3p
- hsa-miR-10a-5p
- hsa-miR-122-5p
- hsa-miR-1225-3p
- hsa-miR-124-3p
- hsa-miR-132-3p
- hsa-miR-138-5p
- hsa-miR-148b-3p
- hsa-miR-149-5p
- hsa-miR-155-5p
- hsa-miR-16-5p
- hsa-miR-17-5p
- hsa-miR-183-5p
- hsa-miR-186-5p
- hsa-miR-18a-3p
- hsa-miR-18a-5p
- hsa-miR-192-5p
- hsa-miR-193b-3p
- hsa-miR-197-3p
- hsa-miR-204-5p
- hsa-miR-20a-5p
- hsa-miR-21-5p
- hsa-miR-215-5p
- hsa-miR-221-3p
- hsa-miR-23b-3p
- hsa-miR-24-3p
- hsa-miR-26a-5p
- hsa-miR-26b-5p
- hsa-miR-27a-3p
- hsa-miR-296-3p
- hsa-miR-30a-5p
- hsa-miR-30c-5p
- hsa-miR-31-5p
- hsa-miR-32-5p
- hsa-miR-320a-3p
- hsa-miR-320c
- hsa-miR-324-3p
- hsa-miR-324-5p
- hsa-miR-328-3p
- hsa-miR-331-3p
- hsa-miR-335-5p
- hsa-miR-339-5p
- hsa-miR-340-5p
- hsa-miR-373-3p
- hsa-miR-423-3p
- hsa-miR-423-5p
- hsa-miR-484
- hsa-miR-615-3p
- hsa-miR-744-5p
- hsa-miR-766-3p
- hsa-miR-769-3p
- hsa-miR-769-5p
- hsa-miR-877-3p
- hsa-miR-877-5p
- hsa-miR-9-5p
- hsa-miR-92a-3p
- hsa-miR-92b-3p
- hsa-miR-93-3p
- hsa-miR-96-5p
- hsa-miR-98-5p
- hsa-miR-99a-5p
